# SNU1076 UPPER AERODIGESTIVE TRACT

Organism: Homo sapiens
Source: Enrichr library Cancer Cell Line Encyclopedia
Set type: genes highly expressed in a cancer cell line relative to other lines
Resource: https://portals.broadinstitute.org/ccle/home

Genes (125):
- ZSCAN4 (zinc finger and SCAN domain containing 4)
- LOC643529
- C16orf54 (chromosome 16 open reading frame 54)
- ALPP (alkaline phosphatase, placental)
- PIK3IP1 (phosphoinositide-3-kinase interacting protein 1)
- TTTY11 (testis expressed transcript, Y-linked 11)
- UBAP1 (ubiquitin associated protein 1)
- RAPGEF3 (Rap guanine nucleotide exchange factor 3)
- MIR3936HG (MIR3936 host gene)
- LOC253044
- KLK8 (kallikrein related peptidase 8)
- SRGAP3 (SLIT-ROBO Rho GTPase activating protein 3)
- CFB (complement factor B)
- RXRA (retinoid X receptor alpha)
- FBXL14 (F-box and leucine rich repeat protein 14)
- FPR3 (formyl peptide receptor 3)
- DRC11 (dynein regulatory complex subunit 11)
- PIGO (phosphatidylinositol glycan anchor biosynthesis class O)
- LOC100506470
- POU2AF3 (POU class 2 homeobox associating factor 3)
- OSBPL7 (oxysterol binding protein like 7)
- TMEM40 (transmembrane protein 40)
- TRIM31 (tripartite motif containing 31)
- PAQR7 (progestin and adipoQ receptor family member 7)
- C16orf78 (chromosome 16 open reading frame 78)
- FGD3 (FYVE, RhoGEF and PH domain containing 3)
- NCCRP1 (NCCRP1, F-box associated domain containing)
- LOC100131366
- ZSCAN20 (zinc finger and SCAN domain containing 20)
- DLK2 (delta like non-canonical Notch ligand 2)
- RIGI (RNA sensor RIG-I)
- TAPBPL (TAP binding protein like)
- AGAP11 (ArfGAP with GTPase domain, ankyrin repeat and PH domain 11)
- CPZ (carboxypeptidase Z)
- OR14J1 (olfactory receptor family 14 subfamily J member 1)
- IDO1 (indoleamine 2,3-dioxygenase 1)
- VTCN1 (V-set domain containing T cell activation inhibitor 1)
- MAB21L3 (mab-21 like 3)
- PROP1 (PROP paired-like homeobox 1)
- MMP12 (matrix metallopeptidase 12)
- LOC729506
- LOC100506119
- GBP4 (guanylate binding protein 4)
- ACE2 (angiotensin converting enzyme 2)
- SPRY3 (sprouty RTK signaling antagonist 3)
- NYAP2 (neuronal tyrosine-phosphorylated phosphoinositide-3-kinase adaptor 2)
- GABRP (gamma-aminobutyric acid type A receptor subunit pi)
- LOC100507288
- IL20RB (interleukin 20 receptor subunit beta)
- WNT10A (Wnt family member 10A)
- SCPEP1 (serine carboxypeptidase 1)
- ABCA2 (ATP binding cassette subfamily A member 2)
- MUC4 (mucin 4, cell surface associated)
- SNCG (synuclein gamma)
- APOL2 (apolipoprotein L2)
- SLC15A2 (solute carrier family 15 member 2)
- TNFAIP2 (TNF alpha induced protein 2)
- ABO (ABO, alpha 1-3-N-acetylgalactosaminyltransferase and alpha 1-3-galactosyltransferase)
- SUGT1P1 (SUGT1 pseudogene 1)
- CALML3 (calmodulin like 3)
- RNF213 (ring finger protein 213)
- C1orf74 (chromosome 1 open reading frame 74)
- TRPV6 (transient receptor potential cation channel subfamily V member 6)
- OLR1 (oxidized low density lipoprotein receptor 1)
- FLJ31356
- MYLK-AS1 (MYLK antisense RNA 1)
- APOBEC3A (apolipoprotein B mRNA editing enzyme catalytic subunit 3A)
- ANKUB1 (ankyrin repeat and ubiquitin domain containing 1)
- ZSCAN1 (zinc finger and SCAN domain containing 1)
- SERPINB13 (serpin family B member 13)
- LOC100506642
- GJB4 (gap junction protein beta 4)
- KRT15 (keratin 15)
- TRAFD1 (TRAF-type zinc finger domain containing 1)
- LOC100507235
- LOC100127974
- CLPS (colipase)
- TMEM52B (transmembrane protein 52B)
- IFNA5 (interferon alpha 5)
- LOC100507516
- RBMY2FP (RNA binding motif protein Y-linked family 2 member F, pseudogene)
- CYP3A4 (cytochrome P450 family 3 subfamily A member 4)
- NR1I3 (nuclear receptor subfamily 1 group I member 3)
- KCP (kielin cysteine rich BMP regulator)
- MMP28 (matrix metallopeptidase 28)
- SPTA1 (spectrin alpha, erythrocytic 1)
- DNAJC5G (DnaJ heat shock protein family (Hsp40) member C5 gamma)
- DUSP9 (dual specificity phosphatase 9)
- ENKUR (enkurin, TRPC channel interacting protein)
- KRT13 (keratin 13)
- IL17C (interleukin 17C)
- MPPED2 (metallophosphoesterase domain containing 2)
- UVRAG-DT (UVRAG divergent transcript)
- TMEM51-AS1 (TMEM51 antisense RNA 1)
- PROM2 (prominin 2)
- MMP13 (matrix metallopeptidase 13)
- APOL1 (apolipoprotein L1)
- ADAMTS13 (ADAM metallopeptidase with thrombospondin type 1 motif 13)
- GABRR3 (gamma-aminobutyric acid type A receptor subunit rho3)
- DAB2IP (DAB2 interacting protein)
- ATRN (attractin)
- SERPINA2 (serpin family A member 2 (gene/pseudogene))
- ADAM28 (ADAM metallopeptidase domain 28)
- SLC29A3 (solute carrier family 29 member 3)
- KLK5 (kallikrein related peptidase 5)
- ERVV-1 (endogenous retrovirus group V member 1, envelope)
- MIR205 (microRNA 205)
- NAALADL2 (N-acetylated alpha-linked acidic dipeptidase like 2)
- LOC100506245
- RFPL3 (ret finger protein like 3)
- SORCS2 (sortilin related VPS10 domain containing receptor 2)
- PRKY (protein kinase Y-linked (pseudogene))
- GNAO1-AS1 (GNAO1 antisense RNA 1)
- LOC643650
- SPAG17 (sperm associated antigen 17)
- APOL6 (apolipoprotein L6)
- CLIC3 (CLIC family member 3)
- ERP27 (endoplasmic reticulum protein 27)
- LOC100507479
- LOC100506003
- LOC338817
- DEFB127 (defensin beta 127)
- OR1C1 (olfactory receptor family 1 subfamily C member 1)
- DUOX2 (dual oxidase 2)
- LOC338579
